GO term: alpha,alpha-trehalose-phosphate synthase (UDP-forming) activity
Species: Dictyostelium discoideum
Database: Gene Ontology annotations
Description: Catalysis of the reaction: UDP-glucose + D-glucose-6-phosphate = UDP + alpha,alpha-trehalose-6-phosphate.
Identifier: GO:0003825
Synonyms: transglucosylase activity; trehalose 6-phosphate synthase activity; trehalose 6-phosphate synthetase activity; trehalose-phosphate synthase activity; trehalose-phosphate synthetase activity; trehalosephosphate-UDP glucosyl transferase activity
Parent terms: is a UDP-glucosyltransferase activity
Aspect: molecular function
Evidence codes: IEA electronic annotation

Genes annotated directly (2):
- tpsA (alpha,alpha-trehalose-phosphate synthase): enables, IEA
- tpsB (alpha,alpha-trehalose-phosphate synthase): enables, IEA
